# dihydroorotase activity

Organism: Schizosaccharomyces pombe
Source: Gene Ontology annotations
Aspect: molecular function
Evidence codes: EXP inferred from experiment; IBA biological aspect of ancestor; IEA electronic annotation

Catalysis of the reaction: (S)-dihydroorotate + H2O = N-carbamoyl-L-aspartate + H+.

Genes annotated directly (1):
- ura2 (dihydroorotase Ura2): enables, IEA; IBA

Shown not to apply (1):
- ura1 (bifunctional carbamoyl-phosphate synthase/aspartate carbamoyltransferase Ura1): enables, EXP PMID:8590465

Identifier: GO:0004151
Parent terms: is a hydrolase activity, acting on carbon-nitrogen (but not peptide) bonds, in cyclic amides
